# meiotic DNA repair synthesis involved in reciprocal meiotic recombination

Organism: Drosophila melanogaster
Source: Gene Ontology annotations
Aspect: biological process
Evidence codes: IMP mutant phenotype

The synthesis of DNA proceeding from the broken 3' single-strand DNA end that uses the homologous intact duplex as the template resulting in meiotic recombination. Meiotic recombination is the cell cycle process in which double strand breaks are formed and repaired through a double Holliday junction intermediate.

Genes annotated directly (1):
- Brca2 (BRCA2, DNA repair associated): involved in, IMP PMID:18266476

Identifier: GO:0010778
Parent terms: is a meiotic DNA repair synthesis; part of reciprocal meiotic recombination
